taurine metabolic process
Rattus norvegicus, Gene Ontology annotations

The chemical reactions and pathways involving taurine (2-aminoethanesulfonic acid), a sulphur-containing amino acid derivative important in the metabolism of fats.

Identifier: GO:0019530
Synonyms: taurine metabolism
Parent terms: is a alkanesulfonate metabolic process
Child terms with annotated genes: taurine biosynthetic process (6)
Aspect: biological process
Evidence codes: IEA electronic annotation; ISO sequence orthology; ISS sequence or structural similarity

Genes annotated directly (6):
- Baat (bile acid CoA:amino acid N-acyltransferase): involved in, IEA; ISO
- Stat5a (signal transducer and activator of transcription 5A): acts upstream of positive effect, ISO
- Phgdh (phosphoglycerate dehydrogenase): acts upstream of or within, ISO
- Stat5b (signal transducer and activator of transcription 5B): acts upstream of positive effect, ISO
- Ghr (growth hormone receptor): acts upstream of positive effect, ISO
- Pter (phosphotriesterase related): involved in, ISS; ISO

Further genes annotated to more specific terms (6):
- Cdo1 (cysteine dioxygenase type 1)
- Fmo1 (flavin containing dimethylaniline monoxygenase 1)
- Fmo3 (flavin containing dimethylaniline monoxygenase 3)
- Fmo6 (flavin containing monooxygenase 6)
- Csad (cysteine sulfinic acid decarboxylase)
- Ado (2-aminoethanethiol dioxygenase)
